Organism: Saccharomyces cerevisiae S288C
Source: Gene Ontology annotations
Aspect: molecular function
Evidence codes: IGI genetic interaction; IMP mutant phenotype

Genes annotated directly (3):
- CDC50: contributes to, IGI with VRP1 PMID:15090616; IGI with LEM3 PMID:15090616
- DNF2 (aminophospholipid-translocating P4-type ATPase DNF2): enables, IGI with DNF1 PMID:12631737; IMP PMID:12631737; IGI with DNF1 PMID:17015438; IMP PMID:17015438
- LEM3 (Lem3p): contributes to, IMP PMID:12133835

Further genes annotated to more specific terms (4):
- NEO1 (aminophospholipid-translocating P4-type ATPase NEO1)
- DRS2 (aminophospholipid-translocating P4-type ATPase DRS2)
- DNF3 (aminophospholipid-translocating P4-type ATPase DNF3)
- DNF1 (aminophospholipid-translocating P4-type ATPase DNF1)

GO term: aminophospholipid flippase activity
Enables the transfer of aminophospholipids from the exoplasmic to the cytosolic leaflet of a membrane, using energy from the hydrolysis of ATP. Aminophospholipids contain phosphoric acid as a mono- or diester and an amino (NH2) group.
Identifier: GO:0015247
Parent terms: is a flippase activity
Child terms with annotated genes: phosphatidylserine flippase activity (5)
